Gene list: Deuterosome
Species: Homo sapiens
Database: Enrichr library Jensen COMPARTMENTS
Set type: proteins located in a subcellular compartment
Resource: http://compartments.jensenlab.org/

Genes (15):
- CCDC78 (coiled-coil domain containing 78)
- CCNO (cyclin O)
- CEP152 (centrosomal protein 152)
- CEP63 (centrosomal protein 63)
- E2F4 (E2F transcription factor 4)
- E2F5 (E2F transcription factor 5)
- LOX (lysyl oxidase)
- MCIDAS (multiciliate differentiation and DNA synthesis associated cell cycle protein)
- MT-ATP6 (mitochondrially encoded ATP synthase 6)
- MT-ATP8 (mitochondrially encoded ATP synthase 8)
- MT-ND2 (mitochondrially encoded NADH dehydrogenase 2)
- PCM1 (pericentriolar material 1)
- PLK4 (polo like kinase 4)
- SASS6 (SAS-6 centriolar assembly protein)
- SMAD3 (SMAD family member 3)
